Gene set: HP_PATELLAR_SUBLUXATION
Species: Homo sapiens
Database: MSigDB 2026.2.Hs, Human Phenotype Ontology
Description: Patellar subluxation. The kneecap normally is located within the groove termed trochlea on the distal femur and can slide up and down in it. Patellar subluxation refers to an unstable kneecap that does not slide centrally within its groove, i.e., a partial dislocation of the patella. [https://orcid.org/0000-0002-0736-9199]
Exact source: HP:0010499

Members (8):
- TBC1D7 (TBC1 domain family member 7)
- DNMT3A (DNA methyltransferase 3 alpha)
- WNK3 (WNK lysine deficient protein kinase 3)
- YY1 (YY1 transcription factor)
- COL12A1 (collagen type XII alpha 1 chain)
- FBN2 (fibrillin 2)
- DST (dystonin)
- USP9X (ubiquitin specific peptidase 9 X-linked)
